Gene list: KCTD10
Species: Homo sapiens
Database: Enrichr library BioPlex 2017
Set type: proteins that physically interact with the named protein or belong to its complex
Resource: http://bioplex.hms.harvard.edu/

Genes (24):
- UBXN1 (UBX domain protein 1)
- EPN3 (epsin 3)
- LMO2 (LIM domain only 2)
- TNFAIP1 (TNF alpha induced protein 1)
- CIMAP1D (CIMAP1 family member D)
- MAB21L2 (mab-21 like 2)
- CUL3 (cullin 3)
- CEP76 (centrosomal protein 76)
- TNFAIP3 (TNF alpha induced protein 3)
- EXOSC1 (exosome component 1)
- NRP1 (neuropilin 1)
- RAD23B (RAD23 nucleotide excision repair protein B)
- CFAP36 (cilia and flagella associated protein 36)
- RABGEF1 (RAB guanine nucleotide exchange factor 1)
- KIR3DL2 (killer cell immunoglobulin like receptor, three Ig domains and long cytoplasmic tail 2)
- USP25 (ubiquitin specific peptidase 25)
- GLMN (glomulin)
- AGRP (agouti related neuropeptide)
- MINDY3 (MINDY lysine 48 deubiquitinase 3)
- SOST (sclerostin)
- ADAP2 (ArfGAP with dual PH domains 2)
- KCTD13 (potassium channel tetramerization domain containing 13)
- ARIH1 (ariadne RBR E3 ubiquitin protein ligase 1)
- PPP1R21 (protein phosphatase 1 regulatory subunit 21)
